Organism: Homo sapiens
Source: Rat Genome Database disease ontology annotations
Evidence codes: IAGP association of genotype and phenotype

Genes annotated directly (1):
- GRIN1 (glutamate ionotropic receptor NMDA type subunit 1): IAGP from OMIM; IAGP from ClinVar PMID:22833210; IAGP from ClinVar PMID:25741868

Disease: autosomal recessive neurodevelopmental disorder with or without hyperkinetic movements and seizures
An autosomal recessive intellectual developmental disorder characterized by severely delayed psychomotor development, severely impaired intellectual development, and involuntary movements, including stereotypic movements, spasticity, and dystonia that has material basis in homozygous mutation in the GRIN1 gene on chromosome 9q34.
Identifier: DOID:0070739
Synonyms: autosomal recessive neurodevelopmental disorder with or without hyperkinetic movements and seizures; NDHMSR; Neurodevelopmental Disorder with or without Hyperkinetic Movements and Seizures, Autosomal Recessive
Parent terms: is a autosomal recessive intellectual developmental disorder
